protein adenylylhydrolase activity
Drosophila melanogaster, Gene Ontology annotations

Catalysis of the reaction: adenylyl-protein+ H2O = adenylate + protein; mediates the removal of an adenylyl (adenosine 5'-monophosphate; AMP group) from specific residues of target proteins.

Identifier: GO:0044603
Synonyms: protein deAMPylase activity; protein deAMPylation activity
Parent terms: is a phosphoric diester hydrolase activity; is a catalytic activity, acting on a protein
Aspect: molecular function
Evidence codes: IBA biological aspect of ancestor; IDA direct assay; IEA electronic annotation

Genes annotated directly (1):
- Fic (Fic domain-containing protein): enables, IDA PMID:29089387; IBA; IEA
